filamentous growth of a population of unicellular organisms in response to heat
Candida albicans SC5314, Gene Ontology annotations

The process in which a group of unicellular organisms grow in a threadlike, filamentous shape in response to an increase in temperature.

Identifier: GO:0036168
Parent terms: is a response to heat; is a filamentous growth of a population of unicellular organisms
Child terms with annotated genes: invasive growth in response to heat (1)
Aspect: biological process
Evidence codes: IMP mutant phenotype

Genes annotated directly (19):
- TPS1 (alpha,alpha-trehalose-phosphate synthase (UDP-forming) TPS1): acts upstream of or within, IMP PMID:10577485; IMP PMID:9683476
- MNN9 (mannosyltransferase complex subunit): acts upstream of or within, IMP PMID:10601199
- HMS1 (Hms1p): acts upstream of or within, IMP PMID:22365851
- MDS3 (Mds3p): acts upstream of or within, IMP PMID:20457806
- CSH3 (Csh3p): acts upstream of or within, IMP PMID:14756779
- HGT4 (glucose sensor): acts upstream of or within, IMP PMID:19249212
- ESS1 (peptidylprolyl isomerase): acts upstream of or within, IMP PMID:11805043
- GPA2 (guanine nucleotide-binding protein subunit alpha): acts upstream of or within, IMP PMID:12477787
- BMH1 (14-3-3 family protein): acts upstream of or within, IMP PMID:15549319
- SIT4 (type 2A-related serine/threonine-protein phosphatase): acts upstream of or within, IMP PMID:20457806
- GPR1 (Gpr1p): acts upstream of or within, IMP PMID:22952228
- RAS1 (Ras family GTPase): acts upstream of or within, IMP PMID:21908593
- MYO2 (myosin 2): acts upstream of or within, IMP PMID:12583918
- CBK1 (serine/threonine protein kinase): acts upstream of or within, IMP PMID:11889116
- SRV2 (adenylate cyclase-binding protein): acts upstream of or within, IMP PMID:19943905
- HGT1 (Hgt1p): acts upstream of or within, IMP PMID:21844307
- KEX2 (kexin): acts upstream of or within, IMP PMID:9360967
- HOG1 (mitogen-activated protein kinase): acts upstream of or within, IMP PMID:16467475
- SNF5 (Snf5p): acts upstream of or within, IMP PMID:22359502
